Organism: Homo sapiens
Source: HGNC gene groups

Outer arm complex subunits (16):
- DYNLL1 (dynein light chain LC8-type 1)
- DYNLL2 (dynein light chain LC8-type 2)
- DYNLRB1 (dynein light chain roadblock-type 1)
- DNAL4
- DNAH17
- DYNLT2 (dynein light chain Tctex-type 2)
- DYNLT1 (dynein light chain Tctex-type 1)
- DYNLRB2 (dynein light chain roadblock-type 2)
- DNAH9
- DNAH11
- DNAI2
- NME8 (NME/NM23 family member 8)
- DNAI1
- DNAH8
- DNAL1
- DNAH5

Inner arm I1/f complex subunits (17):
DYNLL1, DNAH12, DNAH6, DNAH14, DYNLRB2, DNAI4, DNAH3, DNAH7, DNAH1, DYNLT2B, DYNLT3, DNAH2, DNAH10, DNAI3, DYNLL2, DYNLRB1, DNAI7

Gene group: Dyneins, axonemal (DNA)
Axonemal dyneins come in multiple forms that contain either one, two or three non-identical heavy chains (depending upon the organism and location in the cilium). Each heavy chain has a globular motor domain with a doughnut-shaped structure believed to resemble that of other AAA proteins, a coiled coil 'stalk' that binds to the microtubule, and an extended tail (or 'stem') that attaches to a neighboring microtubule of the same axoneme. Each dynein molecule thus forms a cross-bridge between two adjacent microtubules of the ciliary axoneme. References: PMID:35006274.
Identifier: HGNC group 536
Parent terms: subgroup of Dyneins
Child terms with annotated genes: Dyneins, axonemal outer arm complex subunits (16); Dyneins, axonemal inner arm I1/f complex subunits (17)
